GO term: acetyl-CoA biosynthetic process
Species: Candidozyma auris
Database: Gene Ontology annotations
Description: The chemical reactions and pathways resulting in the formation of acetyl-CoA, a derivative of coenzyme A in which the sulfhydryl group is acetylated.
Identifier: GO:0006085
Synonyms: acetyl-CoA anabolism; acetyl-CoA biosynthesis; acetyl-CoA formation; acetyl-CoA synthesis
Parent terms: is a acetyl-CoA metabolic process; is a acyl-CoA biosynthetic process
Aspect: biological process
Evidence codes: IEA electronic annotation

Genes annotated directly: acts upstream of or within, IEA (5):
CJI97_003440 B9J08_003365 B9J08_002098 CJI97_004025 B9J08_003998
